tubulin-dependent ATPase activity
Rattus norvegicus, Gene Ontology annotations

Catalysis of the reaction: ATP + H2O = ADP + phosphate. This reaction requires the presence of a tubulin dimer to accelerate release of ADP and phosphate.

Identifier: GO:0070463
Synonyms: tubulin-activated ATPase activity
Parent terms: is a ATP-dependent activity
Aspect: molecular function
Evidence codes: IEA electronic annotation; ISO sequence orthology

Genes annotated directly (1):
- Kif18a (kinesin family member 18A): enables, IEA; ISO
